GO term: histidine-tRNA ligase activity
Species: Aspergillus nidulans FGSC A4
Database: Gene Ontology annotations
Description: Catalysis of the reaction: ATP + L-histidine + tRNA(His) = AMP + diphosphate + L-histidyl-tRNA(His).
Identifier: GO:0004821
Synonyms: histidyl-tRNA synthetase activity
Parent terms: is a aminoacyl-tRNA ligase activity
Aspect: molecular function
Evidence codes: IBA biological aspect of ancestor; IEA electronic annotation

Genes annotated directly (1):
- ANIA_00046 (histidine--tRNA ligase): enables, IBA; IEA
